# MP_DECREASED_MYELOID_CELL_NUMBER

Organism: Mus musculus
Source: MSigDB 2026.2.Mm, Mammalian Phenotype Ontology

reduction in the expected number of cells of the myeloid lineage

Members (569):
Zfp36l2, Npm1, Ghrhr, Wdr59, Zfp574, Pfdn1, Lgmn, Tyk2, Col4a2, Cfi, Tlk1, Picalm, Hoxb4, Entpd1, Fancc, Ppargc1a, Mttp, Zfp804a, Cibar1, Prkaa1, Atp8b1, Stk33, Rwdd1, Epb42, Lig1,
Adamts13, Gimap8, Pdik1l, Sin3b, Gkn2, Paox, Fanca, Ptchd1, Abcg5, Tmod2, Elk4, Tet2, Esyt3, Zfpm1, Pitx3, Usp42, Rabggta, Phf8, Crabp2, Ncoa3, Ireb2, Son, Pgc, Rps12, Dkc1,
Tnip1, Fgfrl1, Kctd1, Lif, Kpna1, Twsg1, Gp1bb, Mta3, Slc29a1, Col4a1, Tmem97, Syn3, Mpig6b, Pcdhb22, Fermt3, Lepr, Dmgdh, Myb, Pura, Acsl4, Tnrc6a, Hcfc2, Ikzf3, Fibp, Arhgef2,
Cog6, Lmo2, Ddah1, Tgm2, Zfp760, Crbn, Bcl3, Prkab1, Mki67, Gse1, Bmp7, Arid4a, Abca1, Polg, Lrrcc1, Diaph3, Pkd1, Dcun1d3, Knstrn, Cdk5rap2, Gp1ba, Klhl18, Unc13d, Aqp12, Cdyl2,
C3, Acbd5, Rhof, Pld4, Slc11a2, Dtnbp1, Sod1, Mmaa, Ube2j2, Lcn2, Rreb1, Mxra7, Etv6, Ly6a, Kcnip4, Mysm1, Rassf2, Ranbp10, Chrnb2, Tspo2, Tiparp, Gpr22, Pus1, Srcap, Usp30,
Kcne2, Ddrgk1, Arid3a, Septin5, Fancd2, Mcm3, Pttg1, Gna11, Hemgn, Fanci, Mafg, Cuedc1, Rapgef2, Eps8l2, Prmt7, Slc7a1, Snrnp40, Socs1, D5Ertd579e, Ofcc1, Gba1, Ric1, Itgb3, Nfkb1, Pdgfrb,
Fbn2, Cd47, Fbxo7, Smap1, Rapgef4, Rab2a, Hddc2, Cxcr1, Acp2, Lama4, Peak1, Lcp1, Tuba4a, Bcl2l1, Mideas, Nsun5, Ywhab, Gng12, Nlrp3, Il10, Gimap5, Rc3h1, Slc29a3, Atp11c, Flvcr1,
Capza1, Foxo3, Acsl5, Mfap2, Sgms1, Dhfr, Mtus1, Chd2, Slc28a1, Sgpl1, Kit, Gnao1, Hsd17b1, Nfe2, Brip1, BC049715, Gt(ROSA)26Sor, Tbc1d22a, Prf1, Msn, Fntb, Plcd1, Hk1, Ier5l, Gfi1b,
Myo1c, Tubb1, Psph, Smoc1, Inpp5d, Slc19a2, Dlgap4, Pank3, Ppp2r2b, Setdb2, Nmnat3, Chrna5, Golga5, Hint1, Mettl5, Nfx1, Man2a1, Ovol1, Bmp4, Treml1, Mdm2, Trappc2l, Zc3h11a, Rhpn1, Npepps,
Pgm3, Zfp28, Gp2, Zfand3, Mir142, Topors, Cdkn1c, 4931422A03Rik, Fech, Elmod1, Ifi205, Fyb1, Myo1e, Bloc1s2, Usp18, Nucb1, Cbfb, Hyal2, Aspm, Gulo, Slc38a10, Tmprss6, Irf8, Cdan1, Ltn1,
Rad50, Galnt3, Ctsg, Pld3, Ggct, Nbeal2, Atosb, Nae1, Srsf9, Arhgap21, Mettl16, Samd1, Ank1, Ercc5, Il2, Tmod3, Mpl, Ezh1, Sik3, Zfand2b, Dnajc11, Atp8a1, Golt1a, Duoxa2, Rxfp4,
Zfp462, Tpm4, Jak1, Rpl27a, Meis1, Prpf40a, Gata1, Fsbp, Ciao2a, Actr8, Cd59b, Sf3b1, Myh9, Cxcl12, Fabp7, Kmt2e, Clpp, Bbs5, Lamc3, Ndufs3, Bcl2l11, Brd1, Kmt2b, Dnase2a, Fdx2,
Gsdma3, Ppia, Baiap2, Morc3, Magix, Osmr, Ube2i, Stim1, Trank1, Thpo, Msi2, Cfhr1, Atpaf1, Marchf6, Itga2b, Rnf24, Aif1, Phldb1, Susd6, Mir451a, Prkdc, Ly6g6d, Irf2bp2, Dcaf11, Sirpa,
Kiss1r, Mecom, Klf13, Hs3st3a1, Orai1, Dpy19l3, Jarid2, Bscl2, Foxp3, Ppp1r15b, Ptpn2, Plek, Asxl1, Peds1, Ciapin1, Fhip1a, Rplp1, Arrb1, Trf, St3gal4, Spi1, Mfsd1, Hgf, Herc6, Hprt1,
Heph, Irag1, Rnf168, Eipr1, Rgs18, Ptpn18, Mfsd2b, Atn1, Rpl5, Pbx4, Slc20a1, Ttc7, Gatm, Inhbb, Pros1, Lsm14a, Gpi1, Dhx40, Grin1, Ccdc198, C1galt1, Ep400, Rasa3, Apex2, Ctsa,
Kcnn4, Rab3gap2, Slc6a6, Epas1, Ndufv1, Ifng, Egr1, Erg, Pdia6, Sun5, Pgam5, Dph6, Parp2, Cfh, Ogdh, Dynlt4, Bin2, Rb1, Tfr2, Unc93b1, Med10, Il1a, Clec1b, Pik3c2a, Tm6sf2,
Crlf3, Ralgps1, Dbnl, Fbxo11, Xpo7, Oxr1, Epor, Clec4g, Smc5, Ago2, Col4a5, Sipa1, Zkscan17, Ccbe1, Kcnb2, Cdk6, Ankrd44, Gmds, Rasa1, Lyl1, Kras, Klf1, Ikzf1, Exoc6, Chrna7,
Tlr7, Mrps18c, Spsb2, Cldn12, Jak2, Tmem127, Sting1, Pbx1, Anapc7, 4933405L10Rik, Dhx38, Was, Zscan10, Gigyf2, Foxo1, Snai2, Il6st, Tnks, Fbxo36, Mllt3, Trip13, Mir146, C9orf72, G6pdx, Spink2,
Zfp787, Rab27a, Slc4a1, Nxpe5, Pdgfb, Synpo2, Lca5l, Bnip3l, Agtr1a, Ccnt1, Mir144, Cpeb4, Mocos, Chrac1, Vkorc1l1, Slx4, Stx11, Irgm1, Pdyn, Senp1, Aldh3a2, Snx27, Akap8l, Pdss2, Trap1,
Atp13a3, Dusp16, Cdk12, Trp53, Rft1, Kitl, Shank2, Ankrd9, Hsf2bp, Eml1, Dsg1b, Sptb, Nherf2, Emcn, Prkg1, Comt, Rhbdl2, Lhcgr, Prkag1, Usp38, Gh, Pstpip2, Tusc2, Rln3, Thop1,
Mpv17, Runx1, Atg4b, Vwf, Cblif, Ska2, Mospd2, Gnl1, Plaur, Ankrd28, Kmt2d, Wdfy4, Lrrk1, Hcfc1, Csnk1g3, Ncor1, Ercc2, Tmem248, Deup1, Ing5, Dnttip1, Bnip2, Bub1b, Tpo, Nfe2l2,
B4galt1, Kctd9, Lyn, Wdr1, Gipc3, Serpinb2, Il2ra, Klf3, Itgal, E2f4, Zfp950, Piezo1, Tmcc2, Mta1, Commd9, Osm, Spta1, Enam, Tspan33, Id1, Ldha, Tpi1, Slc22a7, Yipf5, Skida1,
Kctd2, Trex1, Pklr, Ntn4, Hmox1, Naaa, Edc4, Thap11, Fam53b, Yod1, Rpa1, Procr, Rps19, Usp1, Tom1l2, Prom2, Kmt2a, Emg1, Fundc2

Exact source: MP:0013662
